Organism: Mus musculus
Source: miEAA, miRWalk Pathways mature

microRNAs (35):
mmu-miR-133a-3p, mmu-miR-24-3p, mmu-miR-511-3p, mmu-miR-148a-3p, mmu-miR-758-3p, mmu-miR-145a-5p, mmu-miR-133a-5p, mmu-miR-136-5p, mmu-miR-362-5p, mmu-miR-541-5p, mmu-miR-324-3p, mmu-miR-17-5p, mmu-miR-27b-3p, mmu-miR-34b-5p, mmu-miR-425-5p, mmu-miR-190a-5p, mmu-miR-142a-3p, mmu-miR-26a-5p, mmu-let-7b-5p, mmu-miR-181a-5p, mmu-miR-124-3p, mmu-miR-301b-3p, mmu-miR-149-5p, mmu-miR-9-5p, mmu-miR-128-3p,
mmu-miR-1a-3p, mmu-miR-7b-5p, mmu-miR-15a-5p, mmu-miR-19b-3p, mmu-miR-30e-5p, mmu-miR-297a-5p, mmu-miR-340-5p, mmu-miR-143-3p, mmu-miR-155-5p, mmu-miR-223-3p

microRNA set: mmu04270 Vascular smooth muscle contraction
